Organism: Candida dubliniensis CD36
Source: Gene Ontology annotations
Aspect: biological process
Evidence codes: IEA electronic annotation

Genes annotated directly (1):
- CDC28 (cyclin-dependent serine/threonine-protein kinase): acts upstream of or within, IEA

Further genes annotated to more specific terms (1):
- TOR1 (phosphatidylinositol kinase-related protein kinase)

GO term: regulation of cell cycle switching, mitotic to meiotic cell cycle
Any process that modulates the frequency, rate, or extent of mitotic to meiotic cell cycle switching, the process in which a cell switches cell cycle mode from mitotic to meiotic division.
Identifier: GO:0110044
Parent terms: is a regulation of mitotic cell cycle; is a regulation of cell cycle process; is a regulation of meiotic cell cycle
Regulates: regulates cell cycle switching, mitotic to meiotic cell cycle
Child terms with annotated genes: negative regulation of cell cycle switching, mitotic to meiotic cell cycle (2)
